GO term: branched-chain amino acid metabolic process
Species: Dictyostelium discoideum
Database: Gene Ontology annotations
Description: The chemical reactions and pathways involving amino acids containing a branched carbon skeleton, comprising isoleucine, leucine and valine.
Identifier: GO:0009081
Synonyms: branched chain family amino acid metabolism
Parent terms: is a amino acid metabolic process; is a carboxylic acid metabolic process
Child terms with annotated genes: L-leucine metabolic process (6); branched-chain amino acid biosynthetic process (2); branched-chain amino acid catabolic process (18)
Aspect: biological process
Evidence codes: IEA electronic annotation

Genes annotated directly (1):
- bcaA (branched-chain amino acid aminotransferase): involved in, IEA

Further genes annotated to more specific terms (18):
DDB_G0267598, acad8, ivdA, auh, bkdA, hmgL, mmsdh, mccB, mccA, bkdB, DDB_G0269756, DDB_G0287741, hibA, DDB_G0267600, DDB_G0277245, lpd, acadsb, hibch
